# G protein-coupled receptor heterodimeric complex

Organism: Macaca mulatta
Source: Gene Ontology annotations
Aspect: cellular component
Evidence codes: IBA biological aspect of ancestor; IEA electronic annotation

A protein complex that contains two G protein-coupled receptors (GPCRs) of different subtypes. Formation of a GPCR heterodimer may alter the functional property of the GPCR.

Genes annotated directly (3):
- GABBR1 (gamma-aminobutyric acid type B receptor subunit 1): part of, IBA; IEA
- GABBR2 (gamma-aminobutyric acid type B receptor subunit 2): part of, IEA; IBA
- GPR156 (G protein-coupled receptor 156): part of, IBA

Identifier: GO:0038039
Synonyms: G-protein coupled receptor heterodimer; G-protein coupled receptor heterodimeric complex; GPCR heterodimer
Parent terms: is a G protein-coupled receptor dimeric complex
